Organism: Homo sapiens
Source: Human Phenotype Ontology gene annotations

Genes with this phenotype in their diseases (8):
- CDKN2A (cyclin dependent kinase inhibitor 2A): Li-Fraumeni syndrome (ORPHA:524, very rare)
- CHEK2 (checkpoint kinase 2): Li-Fraumeni syndrome (ORPHA:524, very rare)
- CTNNB1 (catenin beta 1): Pilomatrixoma (ORPHA:91414, very frequent)
- FOXE1 (forkhead box E1): Familial papillary or follicular thyroid carcinoma (ORPHA:319487, very frequent)
- HABP2 (hyaluronan binding protein 2): Familial papillary or follicular thyroid carcinoma (ORPHA:319487, very frequent)
- MDM2 (MDM2 proto-oncogene): Li-Fraumeni syndrome (ORPHA:524, very rare)
- MINPP1 (multiple inositol-polyphosphate phosphatase 1): Familial papillary or follicular thyroid carcinoma (ORPHA:319487, very frequent)
- TP53 (tumor protein p53): Li-Fraumeni syndrome (ORPHA:524, very rare)

Further genes annotated to more specific terms (30):
- PDE11A (phosphodiesterase 11A)
- FH (fumarate hydratase)
- WWOX (WW domain containing oxidoreductase)
- TGFBR2 (transforming growth factor beta receptor 2)
- LZTS1 (leucine zipper tumor suppressor 1)
- RHBDF2 (rhomboid 5 homolog 2)
- SDHC (succinate dehydrogenase complex subunit C)
- BLM (BLM RecQ like helicase)
- DLEC1 (DLEC1 cilia and flagella associated protein)
- PRKAR1A (protein kinase cAMP-dependent type I regulatory subunit alpha)
- RNF6 (ring finger protein 6)
- CTHRC1 (collagen triple helix repeat containing 1)
- SDHB (succinate dehydrogenase complex iron sulfur subunit B)
- KIT (KIT proto-oncogene, receptor tyrosine kinase)
- WRAP53 (WD repeat containing antisense to TP53)
- MYH11 (myosin heavy chain 11)
- COL14A1 (collagen type XIV alpha 1 chain)
- AAGAB (alpha and gamma adaptin binding protein)
- STAT1 (signal transducer and activator of transcription 1)
- DCC (DCC netrin 1 receptor)
- STK11 (serine/threonine kinase 11)
- ERBB2 (erb-b2 receptor tyrosine kinase 2)
- SDHA (succinate dehydrogenase complex flavoprotein subunit A)
- MDM4 (MDM4 regulator of p53)
- PDGFRA (platelet derived growth factor receptor alpha)
- ASCC1 (activating signal cointegrator 1 complex subunit 1)
- COL4A5 (collagen type IV alpha 5 chain)
- RAD21 (RAD21 cohesin complex component)
- MSR1 (macrophage scavenger receptor 1)
- COL4A6 (collagen type IV alpha 6 chain)

Phenotype: Neoplasm of head and neck
A tumor (abnormal growth of tissue) of the head and neck region with origin in the lip, oral cavity, nasal cavity, paranasal sinuses, pharynx, or larynx.
Identifier: HP:0012288
Synonyms: Head and neck tumor; Head and neck tumour
Parent terms: is a Neoplasm by anatomical site
Child terms with annotated genes: Facial neoplasm (3); Head and neck squamous cell carcinoma (2); Esophageal neoplasm (28)
